Organism: Homo sapiens
Source: GeneSigDB
Tissue: Ovarian
Study organism: Human
Platform: Custom cDNA Array
Source paper: PMID 19192944, TableS41

Genes (1586):
ACTN3, CCL26, MAPK11, ULBP3, MYH9, PLCD4, TRIP10, CLDN18, DUSP14, INHBE, IL7R, PTPA, TNFRSF11A, PF4, LAMA4, NECTIN3, CANT1, ULBP1, GUCY1A2, ACVR2A, ACVR1B, CD8A, SOCS3, CACNA1F, HLA-B,
PPP5C, ANAPC4, DIAPH2, UQCRB, SMAD2, SREBF1, TNR, IL1RAP, PPM1B, THBS1, CXCL16, ADCY5, PIK3R5, CACNA1I, BAIAP2, ADRB3, CDKN2D, FGF17, VCAM1, TBL1X, LIPE, ENTPD2, EDNRA, CAMK2G, ATP6V1C1,
TPO, AMOTL1, FCER1G, IL18, EPHA1, PTPN6, GNAI1, COL5A2, JAM2, LCP2, CASP4, CYFIP2, PLXNA2, WNT11, RAPGEF4, PARD6A, TCF7, SEMA6B, DSC2, PRKAB2, TNFRSF6B, PXN, MAPKAPK3, WNT5B, WASF1,
CD58, ROBO1, POLR2B, TNFSF13, AK1, IL5RA, ATP5F1B, GADD45A, RASGRP3, E2F4, RAPGEF3, CSNK2A1, FBP2, PKLR, CCND1, CX3CR1, IL22, MAPK1, CDC25B, PTGER3, LAMB2, WEE1, ADA, LAMC3, TCIRG1,
IL7, TGFB2, VEGFB, NDUFB5, CCL19, CSF2, NOX3, KRT2, SRGAP1, PRPS1, SOS1, CDKN1B, CACNA2D1, CASP2, TBL1XR1, AMH, PHKA1, MMP9, MAD1L1, PTPN11, KRT33B, PPP1R3C, BUB3, CYBA, IFNB1,
KRT84, MAP2K2, ITGAM, CCL3, ADCY7, CDKN1A, CACYBP, CDKN1C, TNFRSF1B, CTBP1, STMN1, ILK, PDE2A, PPP1R3A, IL4, SMAD4, CXCL2, PDGFRA, SEMA5A, CD2, CRKL, EFNB1, PLCZ1, CCR2, SRF,
RB1, ADRA1B, ITPKA, STAT5B, RAPGEF2, ADRB2, RASGRP4, MAPK3, LAMC2, GNAI3, CBL, CASP3, CACNB1, LRP5, FLT3, SEMA4F, WNT8B, CACNG3, TRHR, VAV3, FGF2, WNT6, FGF13, ARHGEF7, CLDN19,
CDC6, IFNA1, APC, GNG12, SPP1, NFAT5, STAT3, CCL5, POLD1, ANAPC10, CLCF1, GRB2, SMC1A, MYH10, ATP6V0A1, KRT4, STK4, NLGN2, AVPR1A, ITGB6, MPZ, DCC, PTGER1, PPP3R1, CD27,
JUND, TNFRSF1A, ATP6V1B1, PLCG1, EPHB6, PRKDC, MAPK12, ATP5PF, NTSR1, KRT6A, MAP2K1, PPARGC1A, ITPKB, ARHGAP5, PRKAA1, HSPA9, KLRD1, YWHAE, TGFBR2, HTR4, PFKP, CDC23, FARP2, LEPR, WNT4,
RASGRP2, LEF1, GUCY1A1, SKP2, PFAS, GRIN1, EDNRB, WAS, F2, SDHC, SFRP5, TCF7L1, VAV1, EPHB4, CACNG2, ARPC1A, RASA2, TNFRSF12A, RRM1, NDUFA1, GJA1, HLA-DQA1, CDC25C, IFNGR1, IL1A,
WASL, NFATC1, FGF7, HTR6, IMPDH1, ADCY2, CCL7, ITGB1, FGFR1, SLC25A4, AKT2, GNAQ, CACNB3, VCL, EPHA7, DSC1, CCNA2, DIAPH3, EIF4EBP1, PHKG2, IL6ST, IL12B, CNTNAP1, ADORA2A, PPP2R2C,
CDK2, TGFBR1, SIAH1, PIAS3, UQCRC1, TNFSF10, EIF4E2, CCL2, GRM5, CACNG4, NRCAM, CXCL3, IL10RB, ITGAD, DGUOK, CCNB3, INHBC, POLR2L, MAX, P2RX5, TAOK2, ADCY4, ATP5MF, ENPP3, ITPA,
IL5, TNFRSF8, NCK2, PLXNC1, CX3CL1, OSMR, PTPRC, FGF5, ENTPD6, COL2A1, SEMA7A, NME7, ATP6V0D1, ITGA2B, NDUFS2, SFRP1, KRT1, SPTAN1, DVL3, MAPKAPK2, NDUFA7, ATP2B2, MAPK7, AXIN1, HSPB1,
TRPC1, CSNK1A1L, FBXW11, RAC2, KRT12, CCR6, NPR1, GNAI2, NFATC3, CTNNA1, RHOQ, ICAM1, FN1, THBS4, NRAS, CD247, MAD2L1, MPL, FGF21, CACNG5, IL18R1, CCL21, CLDN11, POLE, CCL23,
LAMC1, EFNA1, IL23R, PPM1J, STAT2, GSK3B, ADSL, CDK5, CASP14, CACNB2, GJC1, PKM, POLR2E, EPHA2, CXCL11, CALML3, TBXA2R, RAC3, EPHB2, ARPC3, CLDN10, CREBBP, STAT4, EPB41, SPRY2,
NDUFA5, GSN, SDHB, PYGB, COX10, CDK6, DKK1, SPHK1, DCK, ITGA4, CACNA2D4, CER1, NR4A1, IQGAP2, ATP5MC2, IL21R, CYFIP1, NEGR1, PTK2, PPP2R2B, COX6C, CLDN9, RPS6KA3, PFN4, IFNA5,
CHAD, NCKAP1L, POLR3K, CACNA2D3, PRPH, RAP1A, IL9, NTN4, FAS, PYGM, NDUFB9, BDNF, RPS6KB1, POLR2K, EFNB2, DSG4, PIAS4, CACNA2D2, PRKACB, NKD2, HCLS1, GJB4, GNA11, PHKG1, GART,
PPP1R12A, BUB1, NCKAP1, WIF1, TNFSF13B, ATP6V0B, CXCL14, SEMA3F, POLR2J, PAPSS1, CXCR4, ERBB4, ABLIM1, CXCR3, MYH14, HRH2, ITGA3, MRPS14, MMP7, GJA3, LMNB1, IL11RA, RPS6KA1, SFN, CHRM3,
PRKAB1, HLA-DQB1, SSH3, TBL1Y, IKBKB, NME5, AKT3, CAMK2B, NOS1, BMPR1B, PPP1R3D, MYLK2, AK7, ENPP2, ZYX, NCR1, PIAS1, STAT1, IRS1, PDE8B, TYK2, POLR2H, SORBS1, CSF2RB, CCL16,
GADD45G, KIR2DL4, NPR2, IL17A, SEMA6C, CYSLTR2, PLCB4, CAV1, PRKCA, ATP5PO, FGF9, HTR2B, ATP6V1E2, NT5C, NTN1, NDUFB8, ABLIM2, MAGI2, MRAS, RDX, SELE, FYN, CACNA1S, FZD2, NTRK1,
PDPK1, LIF, CCNB2, ADCY1, DSG2, CASP7, RRM2B, JAM3, NDUFS4, EFNB3, COX7A2, CLDN6, ARHGEF6, CAMK4, ITPR2, GRIN2D, SFRP2, CNTN2, FGF18, PRKCZ, CCL25, MCM4, RELN, POLR3G, NDUFB11,
VEGFC, GJA8, ICOSLG, PFN1, CCR3, CASP6, IL2RA, NF1, NT5C3A, CXCL1, VDAC3, COL6A2, HCST, SLC8A3, CDH5, E2F5, WNT8A, PIP5K1A, FZD6, LTBR, IL13, NDUFS6, IFNA4, MDM2, APC2,
PAK2, BTRC, SOCS6, ROCK1, IFNAR1, FZD1, SDC4, ARPC5, CASP1, DBF4, SDC3, GZMB, G6PC1, HSPA8, DUSP3, NDUFA13, WNT10A, SEMA4C, CASP8, GRM1, NFATC4, HDAC2, ATP2A1, BAD, ATF2,
CD34, EFNA4, POLR2G, CCR1, DDIT3, MOS, CNTN1, F11R, PAK3, DES, DUSP10, IL10RA, PLA2G2F, SIGLEC1, PFKM, COX5A, DPYSL2, PTGFR, COX7B, CCL15, PLA2G12B, CD86, GUCY2F, CHRNA7, PYGL,
GNAL, CDC27, SHC2, SEMA3D, THBS3, PRPS1L1, TNNC2, MPDZ, FGD3, RASA1, PLCD1, MAGI3, PIK3R2, ATP5PD, ITGB8, TSC1, PAPSS2, CD80, ADRB1, CHRM5, ENTPD3, NT5C2, ICAM2, ATP2A2, TGFB3,
MCM2, EPB41L3, NDUFB6, FGF23, ADCY8, P2RX2, KIT, FLOT2, ITGA7, NFKB1, NT5E, PALS1, RAB13, INS, FOS, GUCY1B1, SOCS2, VEGFD, WNT9A, ATP6V1G3, WNT1, KRT83, CD99, ITPR1, PDE9A,
RYR2, PLA2G2A, PIK3CA, P2RX1, TLN1, VANGL2, TNFSF18, MCM6, COX7A1, ABL1, SOCS1, IQGAP1, MAP2K3, HLA-F, PLXNB2, FZD5, ANAPC5, ATP12A, HLA-DRB1, POLR3A, KRT81, XDH, FASN, PPP1CC, EXOC4,
MYL6, PDE1A, CDC7, PRKACA, HLA-A, RAC1, RBL1, FZR1, DUSP1, EDAR, ITGA5, PNPT1, ACTB, ZAP70, IL6, RPS6KA2, PPP3CC, ESAM, PPP1CA, LIFR, VAV2, CXCL9, PLA2G2D, IL1R2, RHOH,
SPRY4, LAMB3, WNT5A, CNTF, ITK, STAM2, SEMA6D, CTNNBIP1, MAP3K14, ATP5F1E, CDH15, NDUFB4, IGF1R, NDUFB3, UNC5B, TIAM2, PPP3CB, ATP6V1F, ITGA10, CCL11, CYC1, SH3BP2, CCL24, MAD2L2, RPS6,
NRXN3, PIP5K1B, SLC9A1, STAT6, PARD3, PRLR, FRAT1, PRKAG1, NECTIN2, KLRC3, PRKAG3, ACTN4, STK3, NECTIN1, TNFRSF10A, POLE3, BST1, RRM2, IL2RB, IMPDH2, VAPA, KRT9, ITGA2, POLR3F, ACTN2,
NME3, FLNC, IKBKE, P2RX7, LMNA, DAAM1, IFNAR2, CACNA1D, POLR2C, TNFSF9, ABLIM3, TNFRSF9, MAP3K13, PIK3CB, CCNA1, CCL28, ITPR3, CASK, ITGB5, CDKN2A, PHKA2, FRAT2, SLC25A6, LONP2, PSEN1,
RPS6KB2, INA, P2RX4, PLXNA3, CLDN2, SDC1, PAK6, CACNA1E, ADORA2B, RAPGEF1, AMPD3, NDUFB1, PPM1A, EPHA5, GIT1, YWHAH, ANAPC1, PPP1R3B, ECSIT, COX4I2, PLCE1, L1CAM, GJB6, PDE1C, CCL1,
PLCD3, COL5A1, NDUFA12, PGF, SYMPK, PCK2, CCL17, CAV2, ALCAM, POLA1, NT5C1A, PRICKLE2, NKD1, APRT, IL24, SPRED2, CSNK2A2, LAMA1, SIPA1, SEMA3C, MSN, RASGRF2, ATP5ME, SLC35G6, MCM3,
IFNA2, SEMA6A, KRT7, NLGN1, WNT3A, PDE7A, CD40, GDF5, IL12RB2, GNA13, PTPN7, ARHGEF12, LRP6, BCL2L1, ESPL1, FGF11, ATP5MC1, COL1A2, COL4A1, COL4A6, STAM, NDUFS1, CAMK2D, PIAS2, TXK,
EFNA3, VIM, CDC42, CCND2, DVL1, GJB1, AKT1, IL25, MAP3K2, POLR2F, MKNK2, COX6B1, EDA, PRKAA2, PARVG, TNFRSF21, CCNE1, VANGL1, ACACB, EPHA8, GMPS, EPHA3, PATJ, DUSP2, PRKCG,
COMP, COL11A1, CDC25A, CLDN17, GADD45B, LHCGR, PPA2, MAP4K1, CRK, UNC5D, PFN2, CD6, DPYSL5, ATP6V1C2, COX7A2L, SLC8A2, EPO, ENTPD5, EFNA2, PPP3CA, ATP5F1D, WNT7A, BDKRB2, FOSL1, PPA1,
PTK2B, ARPC1B, CUL1, KRT17, POLR3C, IL6R, GUK1, ATP6V0D2, PDCD1LG2, JUN, AMPD2, PPP2R3B, CTLA4, FGF12, BMP7, GH2, ICOS, SPRY3, TRAF6, ANAPC2, PRKAR1A, CDK4, CD70, OCLN, NDUFS8,
CHRM4, CCL20, ELK4, PDGFB, CYSLTR1, POLR3GL, UQCRC2, COX8A, COX6B2, CACNA1B, IL1R1, FGF6, LEP, UQCRQ, MAP4K2, PRICKLE1, GNAS, CNTNAP2, IL17B, MKNK1, STAT5A, IL10, PLA2G4A, YWHAZ, SEMA4D,
TACR1, MCM7, HSPB2, CXXC4, PPP2R1A, MAPK8IP2, PDCD1, COL1A1, IBSP, SELPLG, IL19, CSF3, CCND3, CDH1, BMPR2, CDC20, PLCG2, CALM3, KLRC1, PRKCI, KRT14, POLR1A, PAK1, TMSB4X, PAK4,
CCR5, TRAF2, PARVB, RPS6KA6, TJAP1, COL5A3, CLDN7, KITLG, BID, TNFSF14, LAMA5, EPHA4, IKBKG, PCK1, PECAM1, IL26, CLDN16, HTR2C, KRT13, AXIN2, ABI2, PDE10A, PTTG2, TMSB4Y, NME4,
COX4I1, ARPC2, RRAS, BDKRB1, CACNA1C, PLA2G3, NOX1, IFNGR2, HRAS, FGF3, CD22, CACNG1, MAPK14, EP300, RASSF5, MAP3K12, ATP6AP1, ICAM3, ENTPD4, IFNK, COL6A1, ITGB4, NT5M, PDE7B, NES,
ADRA1D, LAMB4, BIRC3, NDUFC1, SHC3, ADK, MAPT, FGF4, TNFRSF4, KRT35, IL17RB, PKMYT1, MYC, NUDT5, DAAM2, ARHGEF4, CD28, CCR7, NGEF, KLRK1, FLNA, SOX17, TCF7L2, CASP9, NRXN2,
POLE4, NCR2, GJB2, CXCL12, CALML6, PARD6B, MAP4K3, FZD4, IL21, TNFRSF11B, KRT86, SH2D1B, ATP2A3, KRT18, CDH4, ITGA11, MATK, GCK, ATP6V1D, KRT31, PRUNE1, IFNG, TNFSF15, DUSP5, TIAM1,
GUCY2D, PLXNA1, NTF3, TP53, POLD2, ITGA6, RPS6KA4, ITGAV, COL4A2, CTNNB1, EDA2R, MAPK8IP3, CALM2, IRS4, ARPC5L, CSF3R, PTEN, ARRB2, IRS2, CD4, IL22RA2, PDE6D, DOCK1, EXOC3, CLDN3,
MAP3K3, ADCY3, CXCL10, CACNA1A, PLCB3, POLR1D, INHBB, IL15, OXTR, CCR8, SSH2, NCF4, NCF2, CSNK1A1, CACNG7, BRK1, NDUFS7, MAG, XCR1, UNC5A, CDC16, MAPK9, MEF2C, ATP2B4, RBL2,
LRRC4C, FLT4, MAPK10, SDC2, GJB3, FGFR2, SRGAP3, NEO1, IFNW1, FZD3, DIAPH1, PFKL, SEMA5B, ACVR2B, MAP2K6, IL18RAP, THY1, PTPRR, PRL, CBLB, ATIC, FGF14, GUCY1B2, EPB41L2, SHC1,
ITGAE, DUSP9, PAICS, NDUFB7, ADRA1A, TNFRSF13C, GNA15, POLR2D, PTPRF, NTNG1, MYL1, ERBB3, RGS3, TYROBP, MAP4K4, CACNA1H, EGFR, DRD1, PLCB2, KRT71, INSR, KRT34, POLA2, CD40LG, SEMA3B,
SRGAP2, PPP2CA, CHEK1, SMC1B, KRT77, RAF1, DVL2, PIK3CG, PPBP, WNT9B, UQCRH, PLN, HGF, SEMA3E, TACR3, GH1, CD226, MAP3K7, EIF4E, PDE3B, ROBO3, AK5, AMHR2, SLC2A4, PDE4A,
LAMA3, SELL, GDA, AFDN, SPRY1, PPP2CB, SLC25A5, CDC14B, NDUFS5, PRKCQ, KRT15, ITGB2, CCL13, FGF1, POLR3B, LMNB2, LAT, PLA2G1B, MAGI1, CGN, TJP2, MYL3, ATP5MG, IL1B, FZD10,
PIK3R3, GJA5, GUCY2C, YBX3, PPP2R1B, ATP4A, RASGRF1, SSH1, SPHK2, VDAC2, AMPD1, ANAPC11, PARD6G, KRT19, TSC2, ATP6V0E1, MPZL1, ATP6V1E1, TACR2, CCL8, HTR2A, NFKB2, YES1, HSPA5, AGTR1,
CLDN14, PDGFC, MINK1, YWHAG, FGFR3, CSF1R, MAP2K5, WNT16, PHKB, PARVA, KRT3, VEGFA, SPN, LIMK1, VTN, MCM5, UQCRFS1, KRT82, ACTN1, PPP1R12B, YWHAQ, BRAF, COX15, ATP6V1G1, MADCAM1,
KRT16, TNFRSF10B, CHRM1, CXCL8, KRT85, ATP5F1C, POLE2, SLIT2, COL3A1, CXCR6, RYR1, SOCS4, LLGL2, CSK, ARHGAP35, IL20, OSM, CCKAR, GYS2, GJE1, NUDT2, YWHAB, ROCK2, MAPK8IP1, TNFRSF14,
CXCL6, RFC5, NDUFV1, FGF10, POLR2I, CLDN23, NDUFA9, RUVBL1, CACNG6, CLDN4, IL3, SRC, SMAD3, PTPN1, DKK2, PDE5A, ENPP1, IL2, CTBP2, CDK7, JAK1, PLXNB3, NDUFB2, ELK1, PRIM1,
PLXNB1, MYLK, ATP5F1A, CTTN, VWF, ITGAL, CHRM2, SEMA3G, NFATC2, RBX1, FBP1, CASP5, NDUFA10, BCL2, ATF4, PAK5, BMP2, FZD7, PDE6H, EPOR, HRH1, GRIN2C, CDKN2C, IL12RB1, CCKBR,
ACACA, HLA-DRB5, CDKN2B, CDH2, TJP3, POLR1B, MAP3K6, NTRK2, CDC14A, MAP3K4, FZD8, ITGAX, GJA10, TNFSF8, ATP2B1, NLK, SEMA4G, WNT3, GLG1, POLD4, BIRC2, KRT10, FGD1, FGF20, GYS1,
SENP2, DUSP4, ADCY6, GNA12, PIK3CD, CFL2, KDR, BUB1B, IFNA21, PPAT, ITGA9, MAP3K5, CRB3, CAMK2A, NRP1, ATP6V1H, CDH3, TNFSF11, PRKAR2B, CD48, NDUFA3, P2RX3, TNFRSF10D, ATP5PB, FGF8,
CFL1, PORCN, CLDN1, ARHGEF1, MMP2, ATP6V1A, PLA2G10, PRKACG, COX11, PFN3, ATP6V0C, COX7C, GJB5, PDE1B, COL17A1, IL13RA2, BCAR1, PTPN5, MET, PDE4D, CCL27, COX7B2, TNFRSF19, IL12A, WNT2,
IL20RA, EPB41L1, FGF19, IFNA6, RYR3, RHOD, PDGFRB, PDE3A, ATP5MC3, MAP3K10, CISH, GMPR, NDUFA2, ADSS2, F2R, IL22RA1, PLK1, HTR7, JAK2, GHR, BMPR1A, CXCL13, PVR, NDUFC2, TNFRSF18,
WNT10B, NCK1, PRKAR2A, CBLC, TLN2, SYK, DUSP6, CCL22, CTF1, DSG3, CCNE2, PDE4C, PLA2G5, PDE8A, MAP3K8, SEMA4A, TNFRSF13B, CACNA1G, LLGL1, SEMA3A, PDGFD, ERBB2, ALLC, RAB3B, IFNA8,
PRKCH, RHEB, CAPN2, IL15RA, TNFSF4, COX5B, CASP10, HSPA1B, TTN, CNTFR, IL17RA, KRAS, ATP2B3, IL4R, NDUFV3, MAPK13, TGFB1, CD276, ATP6V1B2, CYBB, KRT32, LAMB1, CD244, PRKAR1B, HTR5A,
TJP1, HDAC1, KRT33A, CCL18, PRF1, NDUFA8, ACVR1, IFNA14, NDUFAB1, SELP, ACVR1C, ARPC4, FGF22, PRKCE, SFRP4, IL2RG, NOS3, IL13RA1, PLA2G2E, MAPKAPK5, PRKCD, VDAC1, MAPK8, NDUFB10, CSNK1E,
CD14, FGFR4, IL23A, PPARD, SOCS5, IL11, TNFRSF17, FASLG, ENTPD1, RASGRP1, IGF1, TNNC1, POLD3, ASH1L, SOS2, GNA14, IL9R, DSG1, MAP2K4, COL6A3, PRKY, EGF, LAMA2, FLNB, ITGA8,
INHBA, TNFRSF10C, DUSP16, PIK3R1, TNC, NUDT9, CAV3, NCAM2, CCNH, NME6, GRPR, COX6A2, FLT3LG, PIP5K1C, CCR9, NCAM1, ARRB1, DKK4, WNT2B, ATP6V0A4, COL4A4, CLDN20, RRAS2, PPID, CCNB1,
PCNA, CACNG8, NGFR, ADCY9, CD274, CD38, PRPS2, CLDN8, RPS6KA5, ITGB7, TNN

Signature: Ovarian_Crijns09_2394Genes_17PathwayPredictor
Table S4.Genes from 17 pathways to be related to survival in 157 advanced stage serous ovarian cancers, of which 16 were validated in the independent dataset. Univariate p-Values and Hazard Ratios for Genes that Form Part of the 17 Pathways Associated with Overall Survival in Our Dataset
